Organism: Mus musculus (genes given as human orthologs)
Source: Harmonizome dataset Allen Brain Atlas Adult Mouse Brain Tissue Gene Expression Profiles
Set type: tissue
Association: gene-tissue associations by differential expression of gene across tissues
Measurement: gene expression by in situ hybridization

High expression (263):
ZKSCAN2, OLR1, ASB12, ADAM32, LOC100129361, NRL, TAS2R46, CREB3L2, PAX8, IL17D, SPATA22, CACNA2D4, PCDHB2, KCNJ11, CBLIF, STK4, FUCA1, HOXA2, CAMTA1, LSP1, TCAF2, ING1, TYMS, CORO6, ITPR2,
F2RL2, SHC4, UGT2A3, CAPN7, TIMM17A, MGRN1, RGS10, DNTTIP2, NAT9, HOXB5, RBP3, OSBPL1A, AK8, TCIRG1, PIGQ, SLC25A40, PSMD7, KRT5, HOXC4, SHLD2, H2AZ1, TSPO, DNTTIP1, NOD1, PTPRC,
SPZ1, PAX7, TMEM208, UQCC6, HOXA5, STAB2, PKD1L3, NDUFS1, IDO1, ASPG, RNF4, URGCP, RNF157, STAT5A, UPP1, ACBD3, ATG14, SKA1, CTSB, LIAT1, MTUS2, GPX5, OR51T1, GALNT12, MMP2,
RAB32, PBRM1, ZBTB49, KCNA7, MVB12B, HOXB2, TSC1, CLN8, LIMK2, RNF168, ADAMTS5, ASAH1, MAT1A, CREB3L1, EBF3, TLR5, PPHLN1, DPP9, ZNF518A, DEF6, DMXL1, UBE2R2, EZH2, SLC6A16, MRPS6,
TTC33, LRRC3C, CTSK, CCDC174, GULP1, ALMS1, KIAA2013, SH2D1A, PLEKHN1, ERICH6, FOXD2, GFUS, ARFGEF1, ITGB1BP2, LRIG2, LPCAT2, KCNJ1, CNTD1, CHRNB1, PHOX2B, TMEM252, ITPKB, VDAC1, GHRH, PAIP1,
PTGFR, MRRF, TRIM60, MMRN2, GGN, TMCO5A, SHROOM2, STPG3, CCDC42, SH2D4A, SIAH2, B2M, NDUFA12, OR52J3, USP31, SLC34A2, FASTKD1, CNTNAP1, MIGA1, RMDN3, PKN3, TMEM181, PIGO, PROX2, ARHGEF6,
VAMP8, RPS4Y1, SP7, NCCRP1, ZNF605, TAAR9, FOLR1, ITGAX, CBY2, SALL3, OR13D1, HOXC6, PFKFB3, CYP2R1, TEFM, THOC7, TAF15, UBL3, ATP9A, ANGPTL6, HOXC5, ASXL2, BICDL1, LYZL6, GLIPR2,
DEPDC5, LLGL1, ATXN2, NT5DC1, KMT2B, TIMM9, SDR16C5, PTRHD1, CHID1, GEN1, CFDP1, PGAP3, PTPN7, TBCB, DHDDS, FBXO24, DELE1, ZBTB40, XIAP, GMNN, MPZ, LEPROTL1, E2F4, RXFP4, ZAN,
VWA5B2, YWHAZ, ARHGAP9, LAMB1, BIN1, DNAJC18, SUCNR1, PNPLA5, NOL8, DYNLT2B, ZNHIT1, KBTBD3, DIPK1A, POGLUT1, TCERG1L, MIDEAS, TRPV6, PYGO2, IL21R, WDR41, KIF2B, SUPT16H, MPP1, SARS1, ADAM7,
FOXI2, SEC16B, ACRBP, MIER3, CALU, MRPL10, PRR32, SLC39A6, MYBL1, WDR44, SIPA1L2, SCRN2, TEN1, TSPYL4, FLT4, PGP, APOA5, NYNRIN, TYW2, CENPC, SACK1A, PAIP2, PRKCQ, DRAM2, FARSB,
AURKB, NEK4, SIT1, RAD1, CPEB3, NRM, TTC9, ACOX2, GSC, GNE, CACNA1S, ABCB8, OR51S1

Low expression (342):
OPLAH, PELI1, PRSS45P, HBS1L, CCNB1, SELENOK, IKZF4, RFC3, TBC1D13, DYNC1LI1, ENOX1, FGF3, WWP2, EXOSC7, CCNB2, PRR12, RCHY1, SNTG2, SYDE2, ROPN1L, SETD4, WDR5, ATP11B, TXNDC11, LIX1,
LLGL2, NEDD8, BACE2, SLC15A2, EFCAB5, LIF, HSD17B10, MIS12, BORCS5, ARID1B, PTGER2, ERCC8, FGF16, OR9Q1, PLPPR5, SETDB2, GPS1, FCRLA, PECR, B3GALNT1, ATG13, SLC6A3, CYBB, NPEPPS, MTMR9,
CDC42EP2, AADAC, CORT, C11orf96, MATN4, RTL6, CYC1, TRAFD1, TRPS1, NEXN, SPCS1, FMO2, SSR3, GCNT1, UBE2A, STRC, PIK3C2G, XYLT2, USP4, GUF1, MCRIP1, CBFA2T3, P4HA1, DCAF12, SMPD4,
KANSL1, RAB24, NRAP, WIPF1, CRY2, EGFL7, TGFBR1, CRADD, NSF, NCK2, FAM180A, PM20D2, ZBTB2, RPL3L, DCSTAMP, POGLUT2, DDB2, CYP17A1, FANCI, PSMD3, USE1, AFM, RGS14, ZNF410, SFXN2,
TMBIM6, FLAD1, PTGS2, COMT, IFT38, RNASEK, DNAJB13, PUSL1, MTERF4, DHX30, APBA3, FBXO8, VMA22, RNF121, PTRH2, MACIR, DHFR, GMEB1, RTN4RL1, CNPY4, LRRTM4, TRIM47, IL2RA, EIF2S1, MN1,
TRMT10C, COG2, NR3C1, OR2T8, PPRC1, SUPT5H, ZFP42, MYOM3, ATAD1, SLC25A43, EEF1B2, FERRY3, TWSG1, TBCK, PLPP2, OR52I2, LMBR1, FERMT2, DYM, PEX3, NANOG, ALDH18A1, DCTN6, ADNP2, LTF,
ADAMTS15, ST6GAL2, MTFR1L, GNG4, CLEC1B, UBE2H, SLC44A5, TBC1D32, GBP5, GPR4, GPC4, FTSJ3, TOMM6, VPS26A, ONECUT2, ANGEL2, DCXR, ABHD16A, SAYSD1, BCAT2, CMSS1, GTF2A2, OR8D4, MAS1, TRPT1,
TXNRD2, RAG2, MFSD6L, VGLL2, NME7, BCL2L14, SELENOW, SOX9, ZNF286A, SCP2D1, SENP6, HERC1, RPGR, OR10P1, TMEM82, PKM, PRKCZ, TMEM40, VPS52, SFXN3, CINP, VANGL1, TMEM204, UPB1, VKORC1,
DNAJC4, PXDN, GPR50, MTMR10, RAD54L, TNFRSF17, BARX2, DNAJB11, NXT1, ASGR2, CA4, F3, TMEM183A, PUM1, EMX2, ATR, CDHR2, CDPF1, HOOK1, DNAJA4, POLR1F, HEY1, ERP44, SUCO, MICAL2,
ZNF91, MYNN, KISS1, MACROH2A1, EIF5A, FGFBP3, RHOBTB2, ZNF648, ZDHHC4, FIS1, FBXW11, SLTM, BTN1A1, SBDS, DOLPP1, ZNF346, FCER1A, TMEM121, GALNT18, CPA3, STAT6, RNASE2, STAT5B, HOMER2, KIF18A,
KBTBD2, SLC25A42, RHCG, ANAPC4, TMEM38A, AMACR, TAGAP, EIF3M, TRMT44, OVCH2, LMBRD1, GTF2H1, PUS10, TEDDM1, GJB4, MICAL1, RPS21, ARCN1, TLR9, TMCO6, TVP23B, CSNK1E, AQP3, PDIA2, MYPN,
ADIPOQ, PANK1, TUBG2, GAMT, MAGT1, ILK, FBXO45, MCM4, PLOD2, PRKRIP1, RTCB, TMEM54, UBE2K, ORC5, CMKLR2, EXOSC10, BRDT, TNFSF4, DAB1, ZBTB14, NEK7, GPR15, MYG1, TRIT1, AIRIM,
LSM11, CYTH2, LRRC3B, SERINC4, SLC1A2, TMEM161B, RCC1, ERGIC1, PDCD6, POC1A, VIPR2, FANK1, ACAD10, BBS4, SLC38A7, MED29, USP16, CORO1A, ATXN7L1, YIPF5, IL4, LARS2, OR13C8, STARD7, ESYT2,
PDILT, PIERCE2, BEX1, GPX7, VTI1B, MND1, TBC1D8, CRIPTO, DERA, CCDC178, UNC45A, ACER3, SRPK3, MPO, CCNG1, STX5, PDE8B

Gene set: intermediate stratum of r8Ve
